Organism: Homo sapiens
Source: miEAA, miRPathDB GO Molecular function mature

microRNAs (1):
hsa-miR-577

microRNA set: NAD DNA ADP-ribosyltransferase activity
